AGRANULOCYTOSIS
Homo sapiens, Enrichr library Jensen DISEASES Curated 2025

Set type: genes associated with a disease
Resource: http://diseases.jensenlab.org/

Genes (9):
ELANE GFI1 VPS45 TCIRG1 CSF3R WAS G6PC3 HAX1 JAGN1
